Organism: Homo sapiens
Source: Harmonizome dataset InterPro Predicted Protein Domain Annotations
Set type: protein domain
Association: protein-protein domain associations by sequence similarity to domain signatures
Measurement: association by computational motif search

Genes (17):
ADH1A, ADH1B, ADH1C, ADH4, ADH5, ADH6, ADH7, CRYZ, CRYZL1, FASN, MECR, PTGR1, PTGR2, PTGR3, SORD, TP53I3, VAT1

Gene set: Alcohol dehydrogenase, C-terminal
Link: https://www.ebi.ac.uk/interpro/entry/IPR013149
